# Regulation of Triglyceride Catabolic Process (GO:0010896)

Organism: Homo sapiens
Source: Enrichr library GO Biological Process 2026
Set type: genes annotated to a Gene Ontology biological process
Resource: http://www.geneontology.org/

Genes (11):
- APOA5 (apolipoprotein A5)
- APOA4 (apolipoprotein A4)
- APOC3 (apolipoprotein C3)
- APOC1 (apolipoprotein C1)
- ABHD5 (abhydrolase domain containing 5, lysophosphatidic acid acyltransferase)
- DAGLB (diacylglycerol lipase beta)
- AADAC (arylacetamide deacetylase)
- GPLD1 (glycosylphosphatidylinositol specific phospholipase D1)
- SORL1 (sortilin related receptor 1)
- PLIN5 (perilipin 5)
- APOC2 (apolipoprotein C2)
